Gene list: ADLR(WBbt:0003995)
Species: Caenorhabditis elegans
Database: WormEnrichr library Anatomic Associations WormBase 2018
Set type: genes associated with an anatomical structure

Genes (104):
arr-1 arrd-17 arrd-4 asna-1 C33A12.4 cam-1 cank-26 ceh-32 clc-6 cnx-1 cog-1 daf-41 daf-8 dkf-1 dyf-11 dyf-2 dyf-3 eat-4 EGAP5.1 egl-43 flp-21 flp-4 gcy-21 glp-1 gpa-1
gpa-11 gpa-15 gpa-5 gpa-6 gpc-1 gtr-1 hlh-2 ift-81 inx-18 inx-19 jbts-14 K07C11.10 kqt-3 kvs-1 lin-11 lin-4 lite-1 maph-9 mapk-15 mks-5 msi-1 myrf-1 ncs-1 ncx-6 ncx-7
nhr-79 nlp-10 nlp-7 nlp-8 nphp-1 nphp-4 nssp-62 ntr-1 ntr-2 ocr-1 ocr-2 odr-4 odr-8 ops-1 osm-3 osm-9 peli-1 pkc-2 pnc-1 qui-1 R102.2 rgs-3 selt-1.1 ser-6 sgk-1
sra-39 srb-6 sre-1 srh-132 srh-139 srh-220 srh-234 srh-25 srh-281 srh-68 sri-51 srsx-37 sru-4 srx-44 srz-1 srz-6 svh-1 syg-1 tax-6 tbb-4 tmc-1 ttx-3 ttx-7 tub-1 tyra-3
unc-103 unc-9 ver-2 Y55D5A.1
